RNA polymerase III preinitiation complex assembly
Xenopus tropicalis, Gene Ontology annotations

The formation of a large multiprotein-DNA complex that self-assembles on a tRNA gene through the sequential recruitment of the general initiation factors that compose the preinitiation complex (PIC), (which includes BDP1, BRF1, TBP, TFIIIC in human). The PIC engages RNA polymerase III on its DNA template strand and sparks polymerization of the first few RNA nucleotides.

Identifier: GO:0070898
Synonyms: RNA polymerase III transcription PIC biosynthesis; RNA polymerase III transcription PIC formation; RNA polymerase III transcriptional preinitiation complex assembly; RNA polymerase III transcriptional preinitiation complex formation
Parent terms: is a transcription preinitiation complex assembly; part of transcription initiation at RNA polymerase III promoter
Aspect: biological process
Evidence codes: IBA biological aspect of ancestor

Genes annotated directly (1):
- bdp1 (BDP1 general transcription factor IIIB subunit): involved in, IBA
